Organism: Bos taurus
Source: Gene Ontology annotations
Aspect: biological process
Evidence codes: IBA biological aspect of ancestor; IEA electronic annotation; ISS sequence or structural similarity

Genes annotated directly (2):
- FERMT3 (FERM domain containing kindlin 3): involved in, ISS; IBA
- ADA (adenosine deaminase): involved in, IEA

Further genes annotated to more specific terms (6):
- PIEZO1 (piezo type mechanosensitive ion channel component 1)
- PODXL (podocalyxin like)
- SWAP70 (switching B cell complex subunit SWAP70)
- CCL5 (C-C motif chemokine ligand 5)
- SKAP1 (src kinase associated phosphoprotein 1)
- WNK1 (WNK lysine deficient protein kinase 1)

GO term: regulation of cell-cell adhesion mediated by integrin
Any process that modulates the frequency, rate, or extent of cell-cell adhesion mediated by integrin.
Identifier: GO:0033632
Synonyms: regulation of cell-cell adhesion mediated by integrin complex
Parent terms: is a regulation of cell-cell adhesion; is a regulation of cell adhesion mediated by integrin
Regulates: regulates cell-cell adhesion mediated by integrin
Child terms with annotated genes: negative regulation of cell-cell adhesion mediated by integrin (2); positive regulation of cell-cell adhesion mediated by integrin (4)
